PCWH syndrome
Mus musculus, Rat Genome Database disease ontology annotations

A syndrome that is characterized by the association of the features of Waardenburg-Shah syndrome (sensorineural hearing loss, pigmentary abnormalities and Hirschsprung disease; see this term) with neurological features, including: neonatal hypotonia, intellectual deficit (of variable severity), nystagmus, progressive spasticity, ataxia and epilepsy, and has material basis in heterozygous mutation in the SRY-box 10 (SOX10) gene on chromosome 22q13.

Identifier: DOID:0090111
Synonyms: neurologic Waardenburg-Shah syndrome; PCWH; Peripheral demyelinating neuropathy-central dysmyelinating leukodystrophy-Hirschsprung disease-Waardenburg syndrome; Peripheral Demyelinating Neuropathy, Central Dysmyelination, Waardenburg Syndrome, and Hirschsprung Disease; Waardenburg-Shah syndrome, neurologic variant
Parent terms: is a Hirschsprung's disease; is a polyneuropathy; is a Nervous System Heredodegenerative Disorders; is a Waardenburg syndrome
Evidence codes: IAGP association of genotype and phenotype; ISO sequence orthology

Genes annotated directly (2):
- Mpz (myelin protein zero): IAGP from MouseDO
- Sox10 (SRY (sex determining region Y)-box 10): IAGP from MouseDO; ISO from CTD; ISO from OMIM | severity, ISO PMID:25959061
